Organism: Homo sapiens
Source: RegNetwork

Targets (391):
AATF, ABHD14A, ABHD14A-ACY1, ABHD14B, ADCY8, ADGRB3, ANGPT1, ANGPTL3, ARHGAP25, ARHGAP5, ARHGEF1, ARHGEF9, ARPP21, ASIC4, ASXL1, ATP6V1C1, ATPAF2, ATXN7L3, B3GAT3, BAP1, BCL6, BMAL1, C10orf90, C8orf44, C8orf44-SGK3,
CABP7, CACNA2D1, CALB1, CBX3P2, CCDC122, CCDC167, CDC42BPA, CDH3, CEMIP2, CHD3, CHRNB3, CIBAR1-DT, CISD3, CNTNAP5, COL11A2, COL6A5, COL9A1, COPS3, CORO6, CREB5, CREBBP, CRHBP, CRIM1, CUX1, CYCSP52,
CYP26C1, DACH1, DCAF5, DDI1, DEFB106A, DEFB106B, DEUP1, DEXI, DHRS13, DHX8, DLGAP3, DNAJC3, DNM2, DOCK3, DPCD, DPH3P1, DPP10-AS1, EAF2, ECI2, EDNRA, EEF1A2, EIF1AD, EIF2S1, EIF4ENIF1, EMC1,
ERAL1, ERC2, ERG, ERI3, ERO1B, ESRP1, EXOC6B, FABP7, FAM133A, FAM204A, FAP, FASTKD5, FBN1, FBXW7, FCHO2, FEZF1-AS1, FGF6, FNIP2, FOXB1, FOXN3, FOXN3-AS2, FRMD6-AS1, FRS2, GABRR3, GALNT5,
GBF1, GCNA, GMFG, GNAO1-AS1, GON4L, GPR156, GPR45, GPR52, GRAMD2B, GRM5, GRM5-AS1, GSC, GSK3B, H2AX, HAND1, HAS2-AS1, HBE1, HERC1, HNF4G, HOMER1, HOXA1, HOXD9, HRK, HS3ST2, HSPB7,
ID2, IFRD2, IFTAP, IGIP, IL17A, INKA1, ISG20L2, ITGA3, ITGA5, ITPRID1, JUN, KCNIP2, KDM8, KERA, KIAA1217, KIRREL3, KLF14, KLHL20, KRT35, KRT4, KRTAP10-11, KRTAP10-12, KRTAP10-3, KRTAP10-4, KRTAP10-7,
KRTAP10-9, KRTAP13-3, LACRT, LARGE1, LEMD1, LHX9, LIN28B-AS1, LINC00487, LINC00710, LINC01132, LINC01915, LMF1, LMNTD2, LMO3, LOC100288748, LOC283335, LOC283856, LOC440040, LOC729970, LPAR1, LRRC14, LYSMD1, MACF1, MAP4K3-DT, MAPKAPK3,
MARCHF2, MARVELD2, MAST4, MBD6, MCEE, MEIS1, MEIS2, MFSD11, MID1, MIR124-2, MIR128-1, MIR137, MIR1469, MIR1915, MIR1915HG, MIR203A, MIR211, MIR2682, MIR301A, MIR3117, MIR3152, MIR376A1, MIR376A2, MIR376B, MIR376C,
MIR3940, MIR4297, MIR4439, MIR4640, MIR4647, MIR4668, MIR4787, MIR5006, MIR5187, MIR602, MIR638, MIR654, MKLN1, MKNK1, MOAP1, MPPED2, MTA2, MYCN, NDUFB5, NDUFS2, NECTIN3-AS1, NFATC4, NFKB1, NFKBIA, NGLY1,
NID2, NKD1, NKIRAS1, NOL4, NOL4L, NOTUM, NR2F2, NRAP, NRG1, NRL, NRP2, NSUN2, NTM, NTRK2, NUP93, OGFOD1, ONECUT2, OR10V2P, OR10X1, OR12D2, OR13C2, OR2A20P, OR2A9P, OR2AG2, OR2B2,
OR2C1, OR2W3, OR4D9, OR51G1, OR5D13, OR5L1, OR9K2, OTOP2, PABIR1, PABIR2, PABPC1, PBX1, PBX2, PBX3, PCDH10, PCDH18, PCDHAC1, PCNX3, PCP4, PCSK2, PEX12, PHAX, PHF12, PHF21B, PIK3CG,
PIK3R1, PITX2, PLCL2, PLSCR1, PODN, POLR2B, POMK, PPP3CA-DT, PRAG1, PRKACA, PRKCZ, PRKG1-AS1, PRPS1L1, PRRT1, PSMC3IP, PSME3IP1, QTRT1, RAP1A, RASSF7, RB1, RBM18, RBM23, RBM4, RBPMS, RELA,
REP15, REXO6P, RNASE11, RNASE12, RNF152, ROCK1, RPE, RPP25, RTL6, RUNDC3B, SAMD7, SATB1, SCAPER, SCARNA17, SCML1, SELE, SESN1, SH2B3, SH2D1A, SHBG, SHOX, SKA2, SLC19A4P, SLC22A14, SLC26A7,
SLC35B2, SLC4A4, SLC6A20, SMAD2, SMAD4, SMARCC1, SMIM15, SMYD1, SNCAIP, SNORD38A, SNORD38B, SNORD56B, SOX2, SOX4, SPEG, SPRYD4, SRGAP2B, SSTR5-AS1, STIMATE, STIMATE-MUSTN1, SYBU, SYK, SYT13, TAF8, TCF4,
TEAD4, TFB1M, TLE4, TM2D3, TMEM161B, TMEM200A, TMEM238, TMPRSS13, TNRC6B, TOB1-AS1, TPT1-AS1, TRIM50, TRIP6, TRMT13, TTLL3, UBE2H, UBOX5, UCHL3, USB1, USP39, USPL1, UTP15, UTP4, VCAM1, VSX2,
WDR59, WRN, ZBTB20, ZBTB35, ZDHHC9, ZEB2, ZFHX3, ZFP36L1, ZHX1, ZHX1-C8orf76, ZIC5, ZNF281, ZNF385B, ZNF512B, ZNF608, ZRANB2-AS1

Regulator: HOXA9 (homeobox A9)
